Organism: Homo sapiens
Source: Enrichr library Rummagene signatures
Set type: gene sets mined from supplementary tables of open-access papers
Resource: https://rummagene.com/

Labelled up (59):
- ABI3BP (ABI family member 3 binding protein)
- ACTG1 (actin gamma 1)
- APAF1 (apoptotic peptidase activating factor 1)
- ARL4C (ARF like GTPase 4C)
- BAK1 (BCL2 antagonist/killer 1)
- BAX (BCL2 associated X, apoptosis regulator)
- BCL2 (BCL2 apoptosis regulator)
- BEX1 (brain expressed X-linked 1)
- BEX2 (brain expressed X-linked 2)
- BTG1 (BTG anti-proliferation factor 1)
- CASP6 (caspase 6)
- CASP8AP2 (caspase 8 associated protein 2)
- CDC37 (cell division cycle 37, HSP90 cochaperone)
- CHRDL2 (chordin like 2)
- COL1A1 (collagen type I alpha 1 chain)
- COL5A2 (collagen type V alpha 2 chain)
- DAPK1 (death associated protein kinase 1)
- ERH (ERH mRNA splicing and mitosis factor)
- EYA2 (EYA transcriptional coactivator and phosphatase 2)
- FAT4 (FAT atypical cadherin 4)
- FZD1 (frizzled class receptor 1)
- FZD10 (frizzled class receptor 10)
- GALNT1 (polypeptide N-acetylgalactosaminyltransferase 1)
- GAS2L1 (growth arrest specific 2 like 1)
- GREM1 (gremlin 1, DAN family BMP antagonist)
- GSC (goosecoid homeobox)
- GSTT2 (glutathione S-transferase theta 2 (gene/pseudogene))
- GSTT2B (glutathione S-transferase theta 2B)
- HAPLN1 (hyaluronan and proteoglycan link protein 1)
- HEBP2 (heme binding protein 2)
- HOXB2 (homeobox B2)
- IDH2 (isocitrate dehydrogenase (NADP(+)) 2)
- IGFBP2 (insulin like growth factor binding protein 2)
- IGFBP4 (insulin like growth factor binding protein 4)
- LBH (LBH regulator of Wnt signaling pathway)
- LMCD1 (LIM and cysteine rich domains 1)
- LMO4 (LIM domain only 4)
- MYOF (myoferlin)
- NIPSNAP3A (nipsnap homolog 3A)
- NIPSNAP3B (nipsnap homolog 3B)
- P4HA3 (prolyl 4-hydroxylase subunit alpha 3)
- PAPSS2 (3'-phosphoadenosine 5'-phosphosulfate synthase 2)
- PDE4B (phosphodiesterase 4B)
- PDE8B (phosphodiesterase 8B)
- PDK3 (pyruvate dehydrogenase kinase 3)
- PERP (p53 apoptosis effector related to PMP22)
- RCAN1 (regulator of calcineurin 1)
- SCRG1 (stimulator of chondrogenesis 1)
- SERPINE1 (serpin family E member 1)
- SOCS3 (suppressor of cytokine signaling 3)
- STMN2 (stathmin 2)
- TGFBI (transforming growth factor beta induced)
- THBS1 (thrombospondin 1)
- TNFAIP6 (TNF alpha induced protein 6)
- TNFRSF11B (TNF receptor superfamily member 11b)
- TNFSF14 (TNF superfamily member 14)
- TUBB2A (tubulin beta 2A class IIa)
- VEGFA (vascular endothelial growth factor A)
- VGLL3 (vestigial like family member 3)

Gene list: PMC3146522-pone.0022983.s001.xls-Gene up-regulated-Gene Symbol
Study: PMC3146522
